THAP7 (THAP domain containing 7)
Homo sapiens, ChEA3 tissue library, other lower GI

Content: genes co-expressed with the factor in samples of this tissue

Co-expressed genes (300):
TIMM8B, NDUFB11, NME3, FMC1, ANAPC11, SNRPD3, MRPL53, CUTA, POP7, CIAO2B, SCAND1, NAA38, COX8A, APRT, NDUFA13, UXT, NDUFA12, DPM3, ATP5MF, SPCS1, TMEM256, AP2S1, TOMM7, NDUFS5, NDUFB8,
NDUFAF3, COPS9, RPL26L1, IDH3G, NDUFA11, TECR, TOMM6, PHPT1, ATP5MC1, RPP21, DGUOK, TRAPPC1, ZNHIT1, PQBP1, NBDY, COPE, MRPL51, SELENOH, ATP5MG, LSM7, ATP6V1F, NDUFB7, MRPL48, MRPS11, WDR83OS,
RABGGTA, POP5, MRPL34, TXNDC17, MRPL27, NDUFS8, ATP5PF, MRPL55, RNF181, KRTCAP2, NDUFA2, MRPL57, BTF3, TMEM11, COX7C, MRPL2, PTRHD1, MRPS21, MRPL24, BOLA2B, MRPL40, RNASEK, C11orf98, MRPS12, SNU13,
SNRPD1, C19orf53, UQCRH, LAMTOR4, EMC4, ROMO1, UQCR11, ATOX1, C12orf57, MRPS24, NDUFB10, PAM16, PSMB1, NDUFB2, TIMM13, LAMTOR2, SNRPC, MRPL43, SNRPD2, RPS21, UQCC3, POLR2L, NHP2, TMSB4XP4, TRMT112,
PSMB5, SSR4, FAM32A, ELOB, VPS28, ATP5MJ, MRPL20, TMEM258, NMRAL1, CHID1, NTHL1, NDUFA6, NEDD8, CCDC51, UBXN1, UQCC2, NDUFB9, FAU, COX7A2, NDUFC1, RPL36AL, CHCHD1, TIMM17B, MYL6B, UBA52,
FIS1, NDUFC2-KCTD14, PSMB3, DMAC1, CCDC124, PTRH2, MRPL14, COX6B1, ATP5PO, RBX1, SWI5, PARK7, SAP18, POLR2F, RPS15, SELENOW, TXN2, LAMTOR1, PNKD, PSMB7, SNRPB2, COX6C, UQCRQ, ISOC2, COXFA4,
NDUFS3, PFDN2, BANF1, EMC6, TRAPPC6A, DDA1, ZNF593, UQCR10, TAF11, CCDC167, TRAPPC3, COX6A1, NDUFA8, PFDN5, SF3B6, ZMAT5, LSM2, RNF7, HIGD2A, NSMCE1, ELOF1, COMMD6, MRPL52, POLR2I, DPM2,
BAD, ADRM1, POLR2J, STRA13, ATP5MC2, CSNK2B, NME1, RPS13, TMEM219, COX4I1, ANAPC15, RPL18, GNG5, ARL2, RPL36, MICOS13, PSMC3, PIN1, BOLA3, FLYWCH2, OTUB1, NDUFB4, PDRG1, UQCC5, UBL5,
RABAC1, HAX1, LSM3, RBM8A, HSD17B10, DNAJC4, RNASEH2C, COA4, SUPT4H1, RPS28, SNRNP25, BLOC1S1, BSCL2, DYNLL1, FSAF1, COX14, HCFC1R1, PSME1, ERCC1, COPS6, CKLF, SSNA1, NDUFA3, NME2, USE1,
DNAJC19, FDX2, SNRPB, SPAG7, EIF4EBP3, RPL19, MRPL23, SRP14, DCTN3, POLR2G, DHPS, SSU72, WBP1, TOMM5, ASCC1, AURKAIP1, NOP10, OST4, SERF1B, GSTZ1, NDUFB6, BUD31, ATRAID, SERF2, NUDC,
PET100, NELFE, MRPL17, FKBP2, ARF5, NDUFAF2, MRPS16, CNPY3, HINT1, PPIH, COX5B, DDT, TMEM223, PIN4, NOSIP, RPS29, MRPS18B, MIEN1, SH3BGRL3, BEX3, CTC-487M23.8, CLPP, TMEM9, G6PC3, AIMP2,
NDUFS6, PRDX4, EIF3G, GET3, NUDT5, SIVA1, MLST8, NDUFS7, ERGIC3, CHMP2A, MGMT, SIL1, RPA3, NPRL2, RPL38, SGF29, TRAPPC4, SMDT1, YIF1A, NDUFV2, UFC1, DBI, TMEM208, PYM1, MRPL22
